FGFR1 (fibroblast growth factor receptor 1)
Homo sapiens, PTMsigDB

Category: kinase substrate sites curated by PhosphoSitePlus

Substrates and sites (12):
- ACAT1 (acetyl-CoA acetyltransferase 1): Y407
- AMOTL2 (angiomotin like 2): Y107
- FGFR1 (fibroblast growth factor receptor 1): Y653; Y583; Y585; Y730; Y654; Y154; Y766; Y463
- IDH1 (isocitrate dehydrogenase (NADP(+)) 1): Y42
- ITGB4 (integrin subunit beta 4): Y1564
- LDHA (lactate dehydrogenase A): Y83; Y10
- PDHA1 (pyruvate dehydrogenase E1 subunit alpha 1): Y301
- PDK1 (pyruvate dehydrogenase kinase 1): Y136; Y244; Y243
- PDP1 (pyruvate dehydrogenase phosphatase catalytic subunit 1): Y94; Y381
- PLCG1 (phospholipase C gamma 1): Y783
- STAT3 (signal transducer and activator of transcription 3): Y705
- ZMYM2 (zinc finger MYM-type containing 2): Y680; Y683; Y557; Y502; Y729; Y595; Y605
